# Kdm4b (lysine (K)-specific demethylase 4B)

Organism: Mus musculus
Source: ChIP-Atlas target genes
Method: ChIP-seq peaks within 1 kb of the transcription start site, averaged over public experiments; at most 1,000 genes are listed

Genes ranked by mean peak score (1000):
Slc16a6 Arsg Asmt Unk Oga Ptp4a1 Xpo1 Sun2 Lrif1 Rae1 Tbck Aimp1 Polr2a Hspa14 Cdnf Zbed3 Hmgb2 Oasl1 Chid1 Pes1 Kmt5b Git2 Ankrd13a Mtif2 Snx15
Sh3tc1 Ppm1l Sspn Phf14 Coxfa4 Arhgap11a Psma3 Setd5 Rnpc3 Xpo6 Ankrd17 Taf9 Rad17 Ak6 Upf2 Nfe2l2 Laptm5 Gpcpd1 Flcn Lrpprc Bzw1 Hmgn2 Calm3 Rps12 Tsn
Tm9sf1 Stat3 Hmgn1 Stam Cul2 Skp1 Zranb2 Zfp1001 Kdm5a Dnajc10 Srxn1 Xpnpep3 Stam2 St13 Dnaaf10 Pno1 Hspa9 Mgrn1 Myl12a Msl3l2 Proser1 Nhlrc3 Gtf3c5 Tspan4 Polr2l
Pole3 4933430I17Rik Soat2 Fem1b Tbl1xr1 Atrnl1 Bhlhe40 Polr3f Dzank1 Vdac2 Kmt2d Sumo3 Frg2f1 Foxj3 Med7 Dynlt2b Pak1ip1 Dap3 Mphosph9 Atg101 Mtrfr Sart3 Iscu Zbtb2 Urgcp
Rffl Clptm1 Arid5a Nup85 Ufm1 Zfp335 Srsf7 Slc3a2 Gabpb1 Uspl1 Pcmt1 Lats1 Zfp511 Tubgcp2 Gtf2b Epc1 Vps26c Cep63 Anapc13 Exoc2 Azin1 Gar1 Slc35b1 Borcs7 Wdr5
Hsp90aa1 Rexo1 Prpf40a Arl6ip6 Meig1 H2bc6 H1f4 Dclre1c Hyal2 Scrib Polg Tcte3 Srr Smg6 Dynlt2a2 Ermardl1 Dynlt2a3 Tsc1 Zfp869 Ndufb1 Cpsf2 H3c6 Prmt6 Fus Colgalt1
Hadhb Hadha Cd300lf Poli Noc2l Klhl17 Ube2b Smc2 Clec12a Tmem229b Hjurp A730008H23Rik Mpp7 Eif3b Vamp2 Pdss1 Klhl18 Kif9 Zbtb22 Rpn2 Mroh8 Lcmt2 Mapda Mapkapk5 Runx1
Hps5 Gtf2h1 Polr3g Mccc1 Mblac2 Rhobtb1 H3c15 H3c14 H2ac19 H2ac18 Rpl22 Itgam Copb1 Atxn2l Atp5mg Zfp119a Tra2b Rnf7 Rbbp5 Hspa1b Ermardl2 Naa50 Mtmr14 Atp6v1a Clca4b
Ostf1 Nmrk1 Mettl25 H4c11 Ccdc59 Ufl1 Srp9 Puf60 Atxn7l2 Raf1 Ccdc166 Rpl21 Noct Slc25a32 Sec61b Pan2 Dnajb12 Dcaf13 Alg2 Tmem129 Tacc3 Prdm10 Gmfb Fam53c Calm2
Uros Psmd12 Bccip Smg7 Mmadhc Ly96 Ube2i Itprip Camkk2 Adnp Ppib Slc43a2 Rptor Msra Ppp4r3b Mrpl11 Brpf1 Zfp219 Ywhae H2bc4 H2ac6 Rbks Paxip1 Lsm6 Eftud2
Dnaaf19 Babam2 Zfp518a Kdm3a Fam174c Pdf Sbno1 Lsm14b Ifi204 Zfp628 Sptan1 Ciao2b Srd5a3 H4c18 Eif4g2 Ube2d3 Rbm26 Nudt5 Cdc123 Prkab1 Mtpap Lair1 Mtmr4 Hdac2 Gpr160
Eif1 Vta1 Lamtor5 Zbtb25 Zbtb1 Psmg2 Clcn4 Cep76 Rnf220 Nras Commd1 Uchl3 H4c3 Galnt10 Eif4h Wbp4 Tank Elf1 Ctdsp2 Sfswap Gosr2 Mtus1 Snrpc Pik3r3 AW549877
Zfat Tomt Lamtor1 Gbp7 Blcap H1f2 Fbxl4 Emd Tmem260 Wdr43 Srsf6 Gtf2a1 Lrr1 Abhd16a Washc2 Tbrg1 Rnasek Polr1g Trim41 Siah1b Cdca7l Snrnp70 Drc8 Chmp6 Cdiptos
Cdipt Zcwpw2 Gorab C2cd2 Azi2 Zfand3 Slc35e2 Pcbp1 Trim12a Rnf44 Pip4k2b Gabpb2 Baz1b Ppp1r2 Paqr7 Nbn Sppl2a Selenof Pfdn4 Mtf2 Hs2st1 Map4 Ifitm6 Ctbs Zfp963
Ppia Hivep1 Ep400 Rps8 Pi4kb H3f3b Gns Zfp959 Rbm39 Nfyc Cmc2 Cenpn Cdc42se2 Atf7ip Ap3m1 Adk Slc15a3 Il6ra Cct5 Atxn2 Atpsckmt Zfp661 Pgap2 Nup98 Mrps5
Gas7 Srd5a1 Repin1 Nubp1 Nsun2 Tasor Ss18 Slbp Pip5k1c Leng8 Tada3 Rev3l Mef2c Arpc4 Suclg1 Srsf3 Atr 1700065D16Rik Ubb Rps23 Psmd1 Frat2 Drosha Cyrib 6030458C11Rik
Pigg Zfyve16 Zfp687 Ulk2 Ermard Usp22 Rtcb Rnf111 Pold3 H2bc12 H2ac12 Wrap53 Ubxn1 Trp53 Rhbdd3 Jpt1 Hspa1l Hspa1a Ewsr1 Tlr4 Terf2 Rita1 Pnrc1 Phf7 Gramd1a
Ddx54 Bap1 Arih2 Dcaf1 Ccni 2010109A12Rik Ncoa5 Kbtbd7 Cops7a Spty2d1 Mrps11 Mrpl46 H3c13 H2bc18 Clec7a Cct4 Sdad1 Iqch Aagab Zfp668 Zfp646 Zfp119b Rps20 Pik3cd Glg1
Clp1 Usp19 Supv3l1 Sp3 Sirt6 Klhl9 Ankrd24 Smad7 Ptpn2 Hps3 Tsg101 Slc5a6 Slc45a4 Nus1 Nat9 Fnbp4 Exoc5 Atraid Ap5m1 Dync2i2 Srp72 Spc25 Pogz Fblim1 Erbin
Ccl3 Agmo Trip12 Tmem250 Rfk Fbxo36 Chmp3 Ndst2 Malsu1 Lancl2 Usf1 Fam162a Mix23 2410002F23Rik Smad1 Lyrm4 Fntb Fars2 Epg5 Eapp Ahi1 Septin11 P2rx4 Irf2 Atp2b1
Armc1 Alyref2 Dph6 Zmym6 Tyw3 Prkag1 Phrf1 Hnrnpa3 Hnrnpa2b1 Gmip Cryz Cbx3 Tcf3 Sfr1 P4ha1 Lnpep Faf1 Utp18 Ssbp2 Mgat1 Mbtd1 Jak1 Hexim2 Dele1 Stk35
Afg2a Nudt6 Myl12b Tst Pafah1b1 Mpst D16Ertd472e Cox7a2l Usp1 Clec4a1 Arhgap24 Sdhaf2 Pdxdc1 Mpv17l Lrrc8b Cpsf7 Cox5a Zfp407 Ywhag Usp8 Setd1a Rsph3a Clic4 Clec4a2 Taf13
Prkci Mfap1b Clasp1 Ap1g1 Zc3h7a Tob1 Ptbp3 H4c17 Epc2 D8Ertd738e Smarca2 Seh1l Rnf185 Amz2 Actr10 Tut7 Tcf12 Rccd1 Odc1 H2bc14 Srp19 Sh2b3 Pabpc1 Mblac1 H2bc21
H2ac21 H2ac20 Zfp740 Tex14 Mvk Mmab Dnaja1 Atg5 Zfp868 Wfdc17 Rasa1 Oxnad1 Morf4l1 Dph3 Stk17b Rpl5 Prdx6 Pop7 Kti12 Mtrex Dhx29 Ctdsp1 Coq5 Trappc8 Mrpl45
Lsm4 Hif1a Gpn3 Fam216a Exosc5 Ccdc88a Bckdha Usp36 Tab1 Spred1 Slc7a1 Rnpep Rad54l2 Pip4p2 Nub1 Gsto1 Zswim3 Vapa Tsfm Tmco4 Nme6 Hemk2 Mtmr10 Kctd9 Cdca2
Acot8 Ptdss1 Nlrp1b Mterf3 Cenpu Armc8 Ttc32 Trap1 Tmbim1 Nup155 Dennd6a Canx Slc35c1 Arl15 Tigd5 Pigbos1 Pigb P2ry14 Eef1d Arpc1b Rab11b Pts Psip1 Pikfyve Idh1
S100a8 Gnb2 Gas2l3 Eps15 Eif3d E2f8 Dock10 Phip Ncdn Ddx39b AU040320 Trpm2 Gm4925 Fem1c Arl6ip1 Arl1 Wdfy4 Lsg1 Krcc1 Ints6 Fancl Zfp809 Smarca4 Rwdd1 Rbm25
Psen1 Mthfd1 Kdm7a Dnajb5 Dars1 Zc3h6 Vti1b Tmem150b Taok1 Smim10l1 Skap2 Rpl35a Pdzd8 Iqcg Gorasp2 Fes Cnot8 Arpc2 Trpm7 Hnrnpf Csrnp2 Rpsa Nup205 Dguok Zscan25
Trrap Rnls Mrpl53 Ippk H3c10 H2bc13 H2ac13 Zc3hav1 Zbtb14 Wdfy3 Tmem185b Rbm6 Mon1b Gpr137b Btg3 Rpl22l1 Hlcs Vmn2r4 Uchl5 Rpl31 Ro60 Rbm33 Mcm7 Ints13 Fgfr1op2
Fam111a Eif2s3y Atg12 Ap4m1 Ap3s1 Srek1 Prkdc Mcm4 Dcaf10 Cutc Cox15 Zbtb9 Stxbp4 Pyroxd1 Ptcd3 Polr1a Lpp Klf7 Cox11 Tlx2 Srp54c Srp54b Smc3 Med18 Map7d1
Ints3 Ddrgk1 9930111J21Rik2 Stmp1 Tmco6 Supt4a Riok1 Rgl2 Rchy1 Mylip Ino80 Ifrd1 H4c12 H3c7 H2bc9 Dctn1 Cage1 Zfp1 Ssbp3 Spg11 Sac3d1 Nrdc H4c4 Cstb Bag6
Ublcp1 Trmt112 Tmem222 Timm8a1 Snrpe Sf3b3 Rnps1 Prdx5 Pole4 Nadk2 Lrrc8d Ipo8 Cog4 Caprin1 Btbd8 Trim34a Szt2 Spi1 Raly Ralb Ppp2r5c Nr5a1 Naaa Mtres1 Med8
Kctd5 Dync1i2 Atp1a3 Tex22 Sp2 Ptpn1 Polg2 Hipk3 Ddx42 Clk3 Ccdc47 Tdrd3 Rmnd5a Rheb Ogdh Ints4 H2ax Etfrf1 Cfp Dnai7 Xiap Tm9sf4 Tbc1d2 Senp5 Mrpl52
E4f1 Anp32b Wwc2 Vps29 Slc25a16 Rad9b Rab7 Gpn2 Fancc Cdk13 Bambi Xrn2 Usp16 Nfx1 Matr3 Dek Ago3 Aftph Tsku Trf Syncrip Rcor1 Napg Mocos Slc72a1
Gspt1 Frmd6 Frat1 Dhx16 Cnot1 Clta Fcrlb Clns1a Arl8b Arl8a Agpat2 Zfp433 Trir Sacm1l Ppp3r1 Poc5 Pcnt Nfe2 Mis18bp1 Lonp2 Lactb2 Gm32687 Fam53a Cep41 Calm1
Adpgk Vdac1 Tnrc6c Tnfaip3 Ltbr Gtf2a2 Cltc Chrac1 Thg1l Slc26a2 Scand1 Riox2 Nptn Nipa2 Nfat5 Kmt2a H4c9 Cnbd2 Capn10 Tbccd1 Rap1b Mob1b Harbi1 Gins1 Dnajb11
Cant1 Atg7 Atg13 Ssrp1 Rgl1 Gatad2b Fcrl1 Arpc5 Secisbp2l Oser1 Ing1 Igsf8 Cox18 Cfap97 Asb7 Ythdc1 Utp14b Tacc1 Rps14 Pam16 Pak2 Drg1 Dgat1 Clasp2 Atp8b4
Acsl3 Ube2l3 Trp53inp1 Tmem175 Rpl36al Rpl23 Mgat2 Kif11 Gak Dennd4b Cdk12 Steep1 Prmt2ip Zfp623 Vars1 Sfxn5 Ranbp2 Rabep2 Klhdc10 Itgav Gnpat Epn1 Dhx9 D17H6S56E-5 Fsaf1
Unc50 Rnf14 Ric8b Rab40c Prkag2 Hectd1 Fip1l1 Atosa Eif4ebp1 Eed Dhrs9 Coa5 Ccng2 Btaf1 Tent2 Sigmar1 Prkcd Nlrp3 Nabp1 Med6 Lrmda G6pc3 Fmn1 Ddx50 Angel2
Tent4a Slc38a7 Rps27rt Rab13 Prpf38b Oxct1 Nsun4 Nsmce4a Gripap1 Diaph1 Cwf19l2 Bag3 Arrdc1 Taf4 Pigl Nufip2 Ncor1 H3c2 Actr2 Utp25 Tmem39b Tiparp Snx27 Slc12a4 Pygo2
